# Monocyte, Bone marrow, Lung Adenocarcinoma

Organism: Homo sapiens
Source: CellMarker 2.0
Tissue: Bone marrow
Condition: Lung Adenocarcinoma

Marker genes (2):
- CCL17 (C-C motif chemokine ligand 17): experiment (PMID 34659209)
- TUBB (tubulin beta class I): experiment (PMID 34659209)

Cell Ontology: CL:0000576
Papers: Microdissection of the Bulk Transcriptome at Single-Cell Resolution Reveals Clinical Significance and Myeloid Cells Heterogeneity in Lung Adenocarcinoma. Frontiers in immunology 2021 (PMID 34659209)
